Organism: Drosophila melanogaster
Source: Alliance of Genome Resources curated wild-type expression

Genes expressed here (24):
- fru (fruitless): (adult stage, immunohistochemistry) PMID:24440391; (adult stage, in situ reporter) PMID:24440391; 1 more
- Vmat (Vesicular monoamine transporter): (adult stage, in situ reporter)
- CtsF (Cathepsin F): (adult stage, in situ reporter)
- robo1 (roundabout 1): (adult stage, immunohistochemistry) PMID:18215236
- Mmp2 (Matrix metalloproteinase 2): (adult stage, in situ reporter) PMID:23766327
- CCAP (Crustacean cardioactive peptide): (adult stage, in situ reporter) PMID:23784845
- fax (failed axon connections): (adult stage, in situ reporter)
- Mocs1 (Molybdenum cofactor synthesis 1): (adult stage, RNA in situ) PMID:30606245; (adult stage, in situ reporter) PMID:30606245
- Ir94e (Ionotropic receptor 94e): (adult stage, in situ reporter)
- CCHa1 (CCHamide-1): (adult stage, immunohistochemistry) PMID:30246807
- zfh1 (Zn finger homeodomain 1): (adult stage, in situ reporter)
- Mip (Myoinhibiting peptide precursor): (adult stage, in situ reporter) PMID:26948873; (adult stage, immunohistochemistry) PMID:26948873; 1 more
- Ir93a (Ionotropic receptor 93a): (adult stage, in situ reporter)
- Tk (Tachykinin): (adult stage, immunohistochemistry) PMID:20543124
- Dh44 (Diuretic hormone 44): (adult stage, in situ reporter)
- CG32066 (uncharacterized protein): (adult stage, in situ reporter)
- Pits (Protein interacting with Ttk69 and Sin3A): (adult stage, in situ reporter)
- VGlut (Vesicular glutamate transporter): (adult stage, immunohistochemistry) PMID:18302156; (adult stage, in situ reporter) PMID:18302156
- DAT (Dopamine transporter): (adult stage, in situ reporter)
- ITP (Ion transport peptide): (adult stage, immunohistochemistry) PMID:18418898
- TyrR (Tyramine receptor): (adult stage, in situ reporter) PMID:27498566
- fz2 (frizzled 2): (adult stage, in situ reporter)
- dsx (doublesex): (adult stage, in situ reporter) PMID:27618265
- ple (pale): (adult stage, in situ reporter) PMID:27618265; (adult stage, in situ reporter) PMID:19597562

Further genes annotated to more specific terms (3):
Oamb Octbeta2R Dh31

Structure: superior medial protocerebrum
Medial synaptic neuropil domain of the adult superior neuropils that lies above the area flanked by the mushroom lobes, pedunculus, and calyx. It is separated from the pedunculus by the superior clamp and insulated from the medial lobe by the crepine. The fan-shaped body protrudes deeply into this neuropil, separating it into anterior (ASMP) and posterior (PSMP) regions.
Identifier: FBbt:00007055
Synonyms: SMP
Parent terms: is a synaptic neuropil domain; part of adult protocerebrum; part of superior neuropils
Child terms with annotated genes: anterior superior medial protocerebrum (2); posterior superior medial protocerebrum (3)
